Disease: Schnyder corneal dystrophy
Species: Xenopus laevis
Database: Alliance of Genome Resources disease annotations
Description: A stromal dystrophy that is characterized by abnormal deposition of cholesterol and phospholipids in the cornea and that has material basis in heterozygous mutation in the UBAID1 gene on chromosome 1p36.
Identifier: DOID:0060456
Synonyms: corneal dystrophy crystalline of Schnyder; crystalline stromal dystrophy; hereditary crystalline stromal dystrophy of Schnyder; SCCD; Schnyder crystalline corneal dystrophy
Parent terms: is a autosomal dominant disease; is a stromal dystrophy
Evidence codes: IEA electronic annotation

Associated genes (2):
- ubiad1.L (UbiA prenyltransferase domain containing 1 L homeolog): implicated via orthology, IEA based on UBIAD1 (Hsa)
- ubiad1.S (UbiA prenyltransferase domain containing 1 S homeolog): implicated via orthology, IEA based on UBIAD1 (Hsa)
